microRNA set: neuron cell-cell adhesion (GO:0007158)
Species: Homo sapiens
Database: miEAA, GO Annotations indirect mature

microRNAs (299):
hsa-miR-1200, hsa-miR-1207-5p, hsa-miR-122-5p, hsa-miR-1226-5p, hsa-miR-1227-3p, hsa-miR-122b-3p, hsa-miR-1237-3p, hsa-miR-1238-3p, hsa-miR-124-3p, hsa-miR-124-5p, hsa-miR-1243, hsa-miR-1248, hsa-miR-1249-5p, hsa-miR-1250-3p, hsa-miR-1251-3p, hsa-miR-1253, hsa-miR-1262, hsa-miR-1277-5p, hsa-miR-128-3p, hsa-miR-1282, hsa-miR-129-1-3p, hsa-miR-129-2-3p, hsa-miR-129-5p, hsa-miR-1304-5p, hsa-miR-130a-5p,
hsa-miR-130b-5p, hsa-miR-132-5p, hsa-miR-1324, hsa-miR-133a-3p, hsa-miR-133b, hsa-miR-139-3p, hsa-miR-148b-3p, hsa-miR-149-3p, hsa-miR-153-5p, hsa-miR-1537-5p, hsa-miR-15a-5p, hsa-miR-15b-3p, hsa-miR-16-5p, hsa-miR-1827, hsa-miR-186-5p, hsa-miR-190a-3p, hsa-miR-1910-3p, hsa-miR-1915-5p, hsa-miR-192-3p, hsa-miR-192-5p, hsa-miR-195-5p, hsa-miR-196a-5p, hsa-miR-196b-5p, hsa-miR-200b-3p, hsa-miR-200c-3p,
hsa-miR-203b-5p, hsa-miR-21-3p, hsa-miR-2113, hsa-miR-2116-5p, hsa-miR-215-5p, hsa-miR-218-5p, hsa-miR-22-5p, hsa-miR-223-5p, hsa-miR-23a-3p, hsa-miR-23b-3p, hsa-miR-23c, hsa-miR-2467-3p, hsa-miR-25-3p, hsa-miR-2681-3p, hsa-miR-26b-3p, hsa-miR-26b-5p, hsa-miR-27b-3p, hsa-miR-29a-3p, hsa-miR-302a-5p, hsa-miR-3065-5p, hsa-miR-31-3p, hsa-miR-31-5p, hsa-miR-3150b-3p, hsa-miR-3152-3p, hsa-miR-3154,
hsa-miR-3158-3p, hsa-miR-3165, hsa-miR-3173-3p, hsa-miR-3179, hsa-miR-3180-5p, hsa-miR-32-5p, hsa-miR-323a-3p, hsa-miR-335-5p, hsa-miR-340-3p, hsa-miR-3529-3p, hsa-miR-3622a-5p, hsa-miR-363-3p, hsa-miR-3654, hsa-miR-3658, hsa-miR-3664-3p, hsa-miR-3667-3p, hsa-miR-367-3p, hsa-miR-3672, hsa-miR-3689d, hsa-miR-3691-5p, hsa-miR-374b-5p, hsa-miR-376b-5p, hsa-miR-376c-5p, hsa-miR-377-5p, hsa-miR-378a-3p,
hsa-miR-378a-5p, hsa-miR-382-3p, hsa-miR-3913-3p, hsa-miR-3915, hsa-miR-3924, hsa-miR-3928-3p, hsa-miR-3929, hsa-miR-3940-3p, hsa-miR-4252, hsa-miR-4257, hsa-miR-429, hsa-miR-4320, hsa-miR-4324, hsa-miR-4325, hsa-miR-4423-3p, hsa-miR-4433a-3p, hsa-miR-4434, hsa-miR-4446-3p, hsa-miR-4478, hsa-miR-4504, hsa-miR-4510, hsa-miR-4516, hsa-miR-455-3p, hsa-miR-4649-3p, hsa-miR-4652-3p,
hsa-miR-4666b, hsa-miR-4677-5p, hsa-miR-4685-5p, hsa-miR-4688, hsa-miR-4689, hsa-miR-4695-5p, hsa-miR-4701-3p, hsa-miR-4705, hsa-miR-4710, hsa-miR-4711-3p, hsa-miR-4716-3p, hsa-miR-4722-5p, hsa-miR-4723-5p, hsa-miR-4728-5p, hsa-miR-4752, hsa-miR-4753-3p, hsa-miR-4768-3p, hsa-miR-4768-5p, hsa-miR-4778-5p, hsa-miR-4779, hsa-miR-4784, hsa-miR-4786-5p, hsa-miR-4790-3p, hsa-miR-4793-3p, hsa-miR-4795-5p,
hsa-miR-4797-5p, hsa-miR-485-5p, hsa-miR-495-3p, hsa-miR-498-5p, hsa-miR-5003-3p, hsa-miR-501-3p, hsa-miR-5010-3p, hsa-miR-5011-3p, hsa-miR-5011-5p, hsa-miR-502-3p, hsa-miR-505-5p, hsa-miR-508-5p, hsa-miR-5088-5p, hsa-miR-510-5p, hsa-miR-511-3p, hsa-miR-512-5p, hsa-miR-516a-3p, hsa-miR-516b-3p, hsa-miR-5187-3p, hsa-miR-5189-3p, hsa-miR-5189-5p, hsa-miR-5195-5p, hsa-miR-520a-5p, hsa-miR-525-5p, hsa-miR-526b-5p,
hsa-miR-544a, hsa-miR-544b, hsa-miR-548aa, hsa-miR-548ac, hsa-miR-548ap-3p, hsa-miR-548as-3p, hsa-miR-548bb-3p, hsa-miR-548d-3p, hsa-miR-548h-3p, hsa-miR-548t-3p, hsa-miR-548v, hsa-miR-548z, hsa-miR-550b-3p, hsa-miR-5571-5p, hsa-miR-5580-3p, hsa-miR-5582-5p, hsa-miR-5586-3p, hsa-miR-5587-5p, hsa-miR-5688, hsa-miR-5690, hsa-miR-5698, hsa-miR-5703, hsa-miR-5707, hsa-miR-574-5p, hsa-miR-591,
hsa-miR-6071, hsa-miR-6077, hsa-miR-6083, hsa-miR-6086, hsa-miR-6127, hsa-miR-6128, hsa-miR-6129, hsa-miR-6130, hsa-miR-6133, hsa-miR-6134, hsa-miR-615-5p, hsa-miR-616-5p, hsa-miR-627-3p, hsa-miR-6499-3p, hsa-miR-6501-3p, hsa-miR-6504-3p, hsa-miR-6505-5p, hsa-miR-6507-5p, hsa-miR-6511a-5p, hsa-miR-6512-3p, hsa-miR-6516-5p, hsa-miR-655-5p, hsa-miR-661, hsa-miR-665, hsa-miR-670-3p,
hsa-miR-6718-5p, hsa-miR-6720-5p, hsa-miR-6731-5p, hsa-miR-6734-5p, hsa-miR-6736-5p, hsa-miR-6738-3p, hsa-miR-6742-3p, hsa-miR-6743-5p, hsa-miR-6746-5p, hsa-miR-6758-3p, hsa-miR-6760-5p, hsa-miR-6761-5p, hsa-miR-6770-5p, hsa-miR-6776-5p, hsa-miR-6785-5p, hsa-miR-6794-5p, hsa-miR-6797-5p, hsa-miR-6798-5p, hsa-miR-6804-5p, hsa-miR-6806-5p, hsa-miR-6807-5p, hsa-miR-6808-5p, hsa-miR-6809-3p, hsa-miR-6817-3p, hsa-miR-6818-5p,
hsa-miR-6825-5p, hsa-miR-6827-3p, hsa-miR-6828-3p, hsa-miR-6831-3p, hsa-miR-6833-3p, hsa-miR-6834-5p, hsa-miR-6837-5p, hsa-miR-6843-3p, hsa-miR-6848-3p, hsa-miR-6849-3p, hsa-miR-6851-5p, hsa-miR-6858-5p, hsa-miR-6864-3p, hsa-miR-6867-5p, hsa-miR-6870-5p, hsa-miR-6873-3p, hsa-miR-6880-5p, hsa-miR-6883-5p, hsa-miR-6884-5p, hsa-miR-6885-3p, hsa-miR-6886-3p, hsa-miR-6890-5p, hsa-miR-6891-5p, hsa-miR-6893-5p, hsa-miR-7-1-3p,
hsa-miR-7-2-3p, hsa-miR-7106-5p, hsa-miR-7110-3p, hsa-miR-7111-5p, hsa-miR-7113-5p, hsa-miR-7114-5p, hsa-miR-7160-5p, hsa-miR-7162-5p, hsa-miR-765, hsa-miR-766-3p, hsa-miR-766-5p, hsa-miR-7703, hsa-miR-7704, hsa-miR-7855-5p, hsa-miR-8056, hsa-miR-8066, hsa-miR-8071, hsa-miR-8085, hsa-miR-8485, hsa-miR-873-3p, hsa-miR-92a-3p, hsa-miR-92b-3p, hsa-miR-940, hsa-miR-942-5p
